Organism: Homo sapiens
Source: DisGeNET, all sources
Class: Disease or Syndrome

Score 0.3 or more (16):
HSPG2, BCL2, COL2A1, COL9A1, COL11A1, FLNA, FLT1, GLB1, KDR, TRAPPC2, VEGFA, CHST3, ADAMTSL2, DLL3, SOST, TRPV4

Disease: Schwartz-Jampel Syndrome, Type 1
UMLS: C4551479
